GO term: phosphoglucan, water dikinase activity
Species: Arabidopsis thaliana
Database: Gene Ontology annotations
Description: Catalysis of the reaction: [(1->4)-6-phospho-alpha-D-glucosyl](n) + n ATP + n H2O = [(1->4)-3,6-bisphospho-alpha-alpha-glucosyl](n) + n AMP + 2n H+ + n phosphate.
Identifier: GO:0051752
Parent terms: is a kinase activity; is a phosphotransferase activity, paired acceptors
Aspect: molecular function
Evidence codes: IBA biological aspect of ancestor; IDA direct assay; IEA electronic annotation; ISS sequence or structural similarity

Genes annotated directly (1):
- PWD: enables, IDA PMID:15618411; IEA; IBA; ISS PMID:15686522
